PMC10419059__F3
Homo sapiens, Harmonizome dataset PFOCR Pathway Figure Associations 2024

Wnt/Beta-catenin signalling pathway (Pathway Figure Optical Character Recognition, )

Study: PMC10419059
Link: https://pfocr.wikipathways.org/figures/PMC10419059__F3.html
Set type: pathway
Association: protein-pathway associations extracted from figures in published literature
Measurement: association by literature curation

Genes (8):
APC, CTNNB1, DKK1, DKK2, LRP4, LRP5, LRP6, SFRP1
